negative regulation of protein localization to chromatin
Rattus norvegicus, Gene Ontology annotations

Any process that stops, prevents, or reduces the frequency, rate or extent of protein localization to chromatin.

Identifier: GO:0120186
Synonyms: negative regulation of protein localisation to chromatin
Parent terms: is a negative regulation of protein localization; is a regulation of protein localization to chromatin
Regulates: negatively regulates protein localization to chromatin
Aspect: biological process
Evidence codes: IEA electronic annotation; ISO sequence orthology

Genes annotated directly: involved in, ISO (5):
- Prkaca (protein kinase cAMP-activated catalytic subunit alpha)
- Cdk2 (cyclin dependent kinase 2)
- Sirt6 (sirtuin 6)
- Rnf4 (ring finger protein 4)
- Cdk9 (cyclin-dependent kinase 9)

Genes annotated directly: involved in, IEA; ISO (5):
Aurkb, Jak2, Pias4, Spi1, Vcp
